Organism: Rattus norvegicus
Source: Rat Genome Database disease ontology annotations
Evidence codes: ISO sequence orthology

Genes annotated directly (2):
- Slc2a2 (solute carrier family 2 member 2): ISO from OMIM; ISO from ClinVar PMID:10697967; ISO from ClinVar PMID:10987651
- Ldha (lactate dehydrogenase A): ISO from ClinVar PMID:16199547

Disease: Fanconi-Bickel syndrome
A glucose metabolism disease characterized by hepatorenal glycogen accumulation, proximal renal tubular dysfunction, and impaired utilization of glucose and galactose that has material basis in homozygous or compound heterozygous mutations in the SLC2A2 gene on chromosome 3q26.2.
Identifier: DOID:0070562
Synonyms: FBS; glycogenosis, Fanconi type
Parent terms: is a autosomal recessive disease; is a glucose metabolism disease
